Relations of Homo sapiens COL9A3 in curated interaction databases, through Pathway Commons

COL9A3 interacts with COL2A1 (HPRD) [PMID 11724554]; COLGALT2 (BioGRID) [PMID 33961781]; EGFR (IntAct/BioGRID) [PMID 20029029, 31980649]; ERBB2 (IntAct/BioGRID) [PMID 31980649]; MAG (HPRD) [PMID 2446864]; PLOD1 (BioGRID) [PMID 33961781]; PLOD3 (BioGRID) [PMID 33961781]; RIGI (BioGRID) [PMID 32513696]; USP3 (BioGRID) [PMID 34930901].
COL9A3 is in a complex with COL9A1 (IntAct) [PMID 1916105, 14681455, 17876790]; COL9A2 (IntAct) [PMID 1916105, 14681455, 17876790].